Compound: PD004794
Species: Homo sapiens
Database: Probes & Drugs

Targets (7):
- MMP1 (matrix metallopeptidase 1): biochemical pActivity 7.69
- MMP13 (matrix metallopeptidase 13): biochemical pActivity 8.13
- MMP2 (matrix metallopeptidase 2): biochemical pActivity 7.88
- MMP3 (matrix metallopeptidase 3): biochemical pActivity 7.61
- MMP7 (matrix metallopeptidase 7): biochemical pActivity 6.05
- MMP8 (matrix metallopeptidase 8): biochemical pActivity 8.28
- MMP9 (matrix metallopeptidase 9): biochemical pActivity 7.69
